Gene list: MP_RENAL_CAST
Species: Mus musculus
Database: MSigDB 2026.2.Mm, Mammalian Phenotype Ontology
Description: any of the various casts formed from gelled protein precipitated in the distal convoluted tubules and collecting ducts of nephrons and molded to the tubular or duct lumen which dislodge and pass into the urine; types named for their constituent material include acellular casts (e.g. granular, hyaline, waxy, or fatty casts) and cellular casts (e.g. red or white blood cell casts)
Exact source: MP:0011402

Members (35):
Fas, Lama5, Hmox1, Fasl, Myo1e, C1galt1, a, Rhpn1, Tlr4, Pcca, Nphs2, Arhgdia, Ret, Nos3, Col4a3, Tns1, Wt1, Aprt, Slc7a9, Mocos, Magi2, Col4a1, Tusc2, Actn4, Ptgs2,
Grm1, Golm1, Tnfaip2, Cd151, Uox, Bcl2l11, Glis2, Prdx6, Pdss2, Col4a4
